Organism: Homo sapiens
Source: Alliance of Genome Resources disease annotations
Evidence codes: IAGP association of genotype and phenotype

Associated genes (1):
- MAGI2 (membrane associated guanylate kinase, WW and PDZ domain containing 2): implicated, IAGP

Disease: nephrotic syndrome type 15
A familial nephrotic syndrome that has material basis in homozygous or compound heterozygous mutation in the MAGI2 gene on chromosome 7q21.
Identifier: DOID:0080271
Synonyms: MAGI2-RELATED CONDITION; nephrotic syndrome 15; NPHS15
Parent terms: is a autosomal recessive disease; is a familial nephrotic syndrome
